Organism: Rattus norvegicus
Source: Gene Ontology annotations
Aspect: biological process
Evidence codes: IEA electronic annotation; ISO sequence orthology

Genes annotated directly (1):
- Ahcyl1 (adenosylhomocysteinase-like 1): acts upstream of or within, ISO | involved in, ISO

Genes annotated directly: involved in, IEA; ISO (4):
Clp1 Cstf1 Cstf2 Cstf3

Genes annotated directly: involved in, ISO (4):
Pcf11, Zfp36l1, Cdk9, Cpeb1

Further genes annotated to more specific terms (5):
Ccnb1, Cdc73, Dhx36, Ncbp1, Ncbp2

GO term: regulation of mRNA 3'-end processing
Any process that modulates the frequency, rate or extent of mRNA 3'-end processing, any process involved in forming the mature 3' end of an mRNA molecule.
Identifier: GO:0031440
Parent terms: is a regulation of mRNA processing
Regulates: regulates mRNA 3'-end processing
Child terms with annotated genes: positive regulation of mRNA 3'-end processing (5)
